Organism: Saccharomyces cerevisiae S288C
Source: Gene Ontology annotations
Aspect: biological process
Evidence codes: IDA direct assay

Genes annotated directly (1):
- OAC1 (Oac1p): involved in, IDA PMID:18682385

GO term: isopropylmalate transport
The directed movement of isopropylmalate into, out of or within a cell, or between cells, by means of some agent such as a transporter or pore.
Identifier: GO:0034659
Parent terms: is a dicarboxylic acid transport; is a monocarboxylic acid transport; is a organic hydroxy compound transport
